P2RX5 (Homo sapiens): relations recorded in curated interaction databases

P2RX5 interacts with ADCK1 (IntAct/BioGRID) [PMID 28514442]; ARV1 (IntAct/BioGRID) [PMID 28514442, 33961781]; ATP1A3 (BioGRID) [PMID 33961781]; BORCS8 (IntAct/BioGRID) [PMID 27107012]; BRAT1 (IntAct/BioGRID) [PMID 28514442, 33961781]; CANX (IntAct/BioGRID) [PMID 28514442, 33961781]; CHRNA5 (BioGRID) [PMID 33961781]; CLSTN1 (IntAct/BioGRID) [PMID 28514442]; DNAJB9 (IntAct/BioGRID) [PMID 28514442, 33961781]; DPH1 (IntAct/BioGRID) [PMID 28514442, 33961781]; GALNS (IntAct/BioGRID) [PMID 28514442]; HLA-A (IntAct) [PMID 28514442]; HYCC1 (IntAct/BioGRID) [PMID 28514442, 33961781]; ITPA (IntAct/BioGRID) [PMID 28514442]; LMF2 (BioGRID) [PMID 33961781]; MIGA1 (BioGRID) [PMID 33961781]; MSMO1 (IntAct/BioGRID) [PMID 28514442, 33961781]; MTFR1 (IntAct/BioGRID) [PMID 28514442]; NOP56 (IntAct/BioGRID) [PMID 28514442]; PBXIP1 (IntAct/BioGRID) [PMID 28514442, 33961781]; PDS5B (IntAct/BioGRID) [PMID 28514442, 33961781]; STK17B (IntAct/BioGRID) [PMID 28514442, 33961781]; TGOLN2 (BioGRID) [PMID 35696571]; TIMM17A (IntAct/BioGRID) [PMID 28514442, 33961781]; TMEM131 (IntAct/BioGRID) [PMID 28514442, 33961781].
P2RX5 interacts with TNPO2 (BioGRID) [PMID 33961781]; TNPO3 (IntAct/BioGRID) [PMID 28514442, 33961781]; TTC17 (IntAct/BioGRID) [PMID 28514442, 33961781]; USP30 (IntAct/BioGRID) [PMID 28514442, 33961781]; WDR45B (IntAct/BioGRID) [PMID 28514442].